Juvenile granulosa cell tumor
Homo sapiens, DisGeNET, all sources

UMLS: C0334403
Class: Neoplastic Process

Score below 0.1, mostly text-mined (7):
FOXL2, DICER1, AKT1, EWSR1, FLI1, FLII, CD99
